Organism: Xenopus laevis
Source: Gene Ontology annotations
Aspect: biological process
Evidence codes: ISS sequence or structural similarity

Genes annotated directly (1):
- azin2.S (antizyme inhibitor 2 S homeolog): acts upstream of or within, ISS

GO term: positive regulation of polyamine transmembrane transport
Any process that activates or increases the frequency, rate or extent of polyamine transmembrane transport.
Identifier: GO:1902269
Synonyms: up regulation of polyamine transmembrane transport; up-regulation of polyamine transmembrane transport; upregulation of polyamine transmembrane transport
Parent terms: is a positive regulation of transmembrane transport; is a regulation of polyamine transmembrane transport
Regulates: positively regulates polyamine transmembrane transport
